# Endophthalmitis

Organism: Homo sapiens
Source: Enrichr library DisGeNET
Set type: genes associated with a disease
Resource: https://www.disgenet.org

Genes (19):
CD68 DES ELAVL2 FAS HMGB1 IFNG IL1B MLANA MYD88 PRF1 S100A1 S100B SLPI SOX10 TICAM1 TLR2 TLR4 TNF TRIM69
